# cytoplasmic side of early endosome membrane

Organism: Sus scrofa
Source: Gene Ontology annotations
Aspect: cellular component
Evidence codes: IEA electronic annotation

The leaflet of the early endosome membrane that faces the cytoplasm, including any protein embedded in, attached to, or peripherally associated with it.

Genes annotated directly (2):
- RAB21 (RAB21, member RAS oncogene family): located in, IEA
- RAB5A (RAB5A, member RAS oncogene family): located in, IEA

Identifier: GO:0098559
Synonyms: external leaflet of early endosome membrane; external side of early endosome membrane
Parent terms: is a cytoplasmic side of endosome membrane; part of early endosome membrane
